Transcription factor: E2F4 (E2F transcription factor 4)
Organism: Homo sapiens
Source: ChEA3, ReMap ChIP-seq library
Content: genes near the strongest ChIP-seq peaks of the factor, merged over experiments

Putative targets (1454):
H2BC8, H2AC8, H4C5, H4C9, H2AC11, CIRBP, H2BC7, H2AC7, H2BC11, H2BC12, H2AC12, H3C4, CIRBP-AS1, MIR3143, MIDN, H3C6, FLAD1, H1-5, MIR4258, CKS1B, H2AC17, H3C12, H2BC17, SHC1, JUNB,
H3C11, H2AC16, H4C13, FAM174C, H3C2, H1-3, H2AC4, PRDX2, ATP5F1D, MIR5684, LENEP, H4C2, H2AX, H2BC3, RNU7-26P, RNASEH2A, H3C3, GREP1, PKMYT1, H2AC15, STUB1, H2BC15, H4C4, H4C6, CBARP,
ZBTB7B, JMJD8, RHBDL1, H4C12, MAZ, PRRT2, RHOT2, HMBS, WDR24, C2CD2L, WDR90, PAGR1, H4C1, H4C11, TRIM7, SLC17A7, FBXL16, H3C1, H4C7, H1-2, SIRT7, PAQR4, PCYT2, MAFG, MILIP,
RECQL4, LRRC14, ALDH16A1, H3C7, PIH1D1, H2AC14, H2BC14, PIEZO1, REXO1, PYGO2, SLC33A2, METRN, H2BC9, KLF16, LINC01962, MIR661, EFNA2, MVP, CDT1, LTBP4, CLDN9, GPT, NPB, H3C10, FOXH1,
H1-1, ZFTRAF1, KIFC2, PPP1R16A, DPAGT1, H2AC13, SYCE2, H2BC13, MIR5695, MCRIP2, PPP1R14B, METTL26, TRIM41, ANTKMT, MIR4638, SYNGR3, KREMEN2, KAZALD1, FKBP2, RHOF, GFER, NOXO1, LINC01089, SETD1B, IER2,
STX10, MIR23A, PLCB3, MIR27A, BAHCC1, MIR24-2, KIF22, GPR137, FARSA-AS1, TONSL, TM7SF2, ALYREF, LINC01977, CALR, TNFRSF12A, GFY, AURKB, FARSA, IRF3, PTH2, BORCS6, PUSL1, BCL2L12, ANAPC11, MIR6515,
TLCD1, ACAP3, CLDN6, NEK8, ICAM5, LRRC24, RAD23A, ZNHIT2, EFNA4, MIR6726, MIR6727, SNORD4B, SNORD42A, VEGFB, MIR4740, ZNF598, PNPLA2, NPW, SNORD4A, EHBP1L1, FAM89B, TBC1D17, ZNF785, TMPO, SNORA52,
PLEKHN1, RNF208, PIDD1, RPLP2, ICAM4, CYSRT1, FHOD1, TMPO-AS1, TMEM107, C8orf82, KLHL17, PYCR1, CBX4, PNKP, ZNRD2, ZNRD2-DT, TBL3, AKT1S1, PTBP1, SNORD42B, THOC6, NOC2L, ZNF688, RNF224, CIC,
PERM1, HCFC1R1, MTA2, TUT1, DNAJC4, SLC34A3, KCNH2, PRMT1, RPL23A, TUSC2, ERF, CRACR2B, MRPL49, ACTB, SSBP4, HYAL2, SNORD118, RNU6-1238P, FAU, RN7SL219P, AP4M1, MCM7, HAGHL, CCDC78, NEMP1,
RAB34, TONSL-AS1, NDOR1, NAB2, TMEM203, GADD45GIP1, GPX4, SLC9A5, APRT, TUBB4B, H3C8, TMEM129, TACC3, ADAM15, RNF151, PTOV1-AS2, BAD, PTMA, EFNA3, POLR2E, PBXIP1, RASSF1-AS1, WFIKKN1, PER1, U2AF1L4,
VAMP2, PSENEN, MYADML2, KISS1R, LIN37, RNU6-2, TRPT1, TMEM259, TPRN, DBP, CNN2, HDDC3, SNORA78, NUDT22, H2BC10, MIR4530, SNHG9, RPS2, ZFP36, FOSB, UNC45A, SLBP, CBX8, ANO8, GTPBP3,
ISYNA1, PSMC3IP, CD151, IGFLR1, R3HDM4, NOS3, MIR6893, PPFIA3, MIR4745, LINC02453, MIR6737, C19orf73, WDR18, DCXR, ARID3A, PLEKHG2, EEF1G, CRTC2, RCCD1, SLC25A22, MT-TS1, MT-TD, MT-CO2, MT-TK, MT-ATP8,
MT-ATP6, MT-CO3, MT-TG, MT-ND3, MT-CO1, CATSPERH, MT-TY, MT-TC, MIR126, MT-TN, VPS51, MT-TA, DCST1-AS1, MT-TR, MT-TW, MT-ND4L, RAC3, CCDC9, MIR6088, TMEM208, FBXL9P, MT-ND4, FIBP, PHF23, RFNG,
ESYT1, GCDH, CCDC85B, INTS11, ZC3H10, MIR4749, CPTP, GPS1, NANOS3, ROM1, MT-ND2, MGAT4B, MT-TM, MT-TQ, HES4, TBC1D10C, ABCA7, MT-TI, MROH6, SRRT, SQSTM1, HYAL1, PANO1, DDX39A, MIR1244-1,
CATSPERZ, MT-TH, GABARAP, SNORA64, MT-TS2, MT-ND1, MT-TL2, EML3, HRC, MT-TL1, POLD1, MT-ND5, ISG15, GRIN3B, MIR106B, CA11, MIR93, RPL41, CNPY4, ESRRA, KCNK4, CLCF1, MIR25, TAF6, TRAF4,
CREB3L4, SNORA10, QPCTL, HSPB6, SNRPD2, NAPRT, PROSER3, MIR4736, ZNF784, MLX, UFSP1, RASSF1, MIR6883, DVL2, PTOV1-AS1, ZMYND10-AS1, DUS1L, ZNF580, GSK3A, KDM6B, LINC00324, ZNF581, MT-RNR2, DAND5, MIR4750,
SLC39A1, MT-TV, ARHGAP45, ANKRD13B, MIR6875, TFAP4, VPS11, CCDC106, KLF1, TMEM88, C21orf58, GIT1, TEDC2, PCNT, ZFPL1, CDCA5, TRIP6, LTBP3, PTOV1, ZNF689, PFN1, MT-ND6, MT-RNR1, MIR142, BEST2,
MIR6768, MT-TF, MT-TE, MT-CYB, BSG, LINC01836, MIR5088, CENPX, BBC3, CTSW, ENO3, SEPTIN1, AGPAT2, CYB5D1, MED16, RNU6-9, COPS6, CDCA3, LRRC45, TUBB, USP5, MIR3187, ZNF771, H2BC6, MKNK2,
IER5L, TNRC18, AGPAT1, RNF5, ZGLP1, UBC, MDC1, MAMSTR, TRPM4, MIR5188, ARHGDIA, CIMIP2A, LINC00963, MIR642A, FSCN1, C1orf35, MIR6833, MIR6751, MT-TT, NAPSA, ELP5, NDUFB10, PIP4P1, COASY, NTN3,
MT-TP, ABHD8, ERCC1, DDA1, DENND4B, TAPBP, UPK2, SMG9, OR2B2, PROCA1, TSPOAP1, GPAA1, CTDNEP1, CYC1, NOTCH1, BCL9L, LIN7B, TAS1R3, NALT1, MIR4674, NEAT1, AGER, CARNS1, ZNF213-AS1, ACHE,
RN7SL473P, MRPL55, MBLAC1, EGFL7, HCN3, SNORA70, CLK2, BHLHE40-AS1, FOSL1, EFEMP2, GSDMD, KCNN4, TBC1D24, DNASE2, ZNF764, PTPN6, DCST1, MIR6847, DCST2, NR1D1, MAST1, LRRC8E, ZNF213, SPAG7, RN7SL600P,
RN7SL619P, RGL2, BHLHE40, RNU7-1, HYAL3, NAA80, EXOSC4, RPL3L, RNA5SP463, TAFAZZIN, KCNK7, MIR6787, FLT3LG, CDKN1B, ZBTB22, TNFRSF14, C12orf57, NHERF2, TRMT2A, SCNN1D, MIR4492, PLPPR3, GIPR, SWSAP1, PBX2,
DNASE1L1, AIRIM, ZNF48, CDCA8, VPS28, HRAS, APEX1, MIR6721, LRRC56, GADD45B, OSGEP, MIR1229, HSPA1B, ZNF628, ICAM1, MIR324, U2AF2, HSPA1A, TIGD5, HSPA1L, MIR6747, MIR6864, PNP, SAPCD2, RTBDN,
SNORA77B, TNFRSF14-AS1, APOLD1, RANBP1, TP53, HEXIM1, SHKBP1, TRMT112, PRDX5, STPG3, ZDHHC8, PKLR, EEF1D, MAF1, SCAMP3, MIR6865, SLC16A3, FASTK, PRR36, TMEM230, AZU1, MAP2K7, PRR14, SLC25A11, FDX2,
ABHD17A, SH3GL1, MIR6816, RNA5SP440, FDPS, MIR3190, SYVN1, B3GAT3, TMUB1, RNF167, CISD3, CEND1, TK1, MIR4257, NOTUM, AFMID, PPP1CA, ISOC2, FASN, PGAP6, IER5, ZMYND10, WRAP53, LIN54, PLEC,
CCDC107, NACC2, MIR4726, CHAF1A, MIR6835, TMEM143, C19orf84, ZNF3, SYNGR4, ENTREP3, NFIC, TSPOAP1-AS1, HMGA1, SNORD96A, MIR3188, EPOR, PRR19, RASSF7, LMNTD2, LINC02288, NACC1, JUND, STPG3-AS1, PCNA, MPDU1,
TEDC1, MRPL28, SNHG32, LIM2, RPL18, FAAP20, ENTPD2, CDS2, P4HB, APC2, CLDND2, TMEM250, DLG4, MLLT6, C6orf47, SPHK2, C6orf47-AS1, TRMT1, SPEN, AGAP3, NKG7, HMG20B, EGFL8, POLR2L, ADAMTSL4-AS1,
HCN2, RN7SL688P, SNORD48, HSP90AB1, ETFB, ADAMTSL4, SNORD95, CHMP2A, MIR3620, BAG6, ZNF865, TPI1, BCKDK, LINC01775, TSPAN4, SNORA80C, MFSD12, RN7SKP239, APOM, MIR200CHG, FBXO43, SUPT4H1, NELFB, POLR2K, UBE2M,
MZF1-AS1, ESPL1, HGS, ARL16, KLF9, VKORC1, SNHG1, SLC3A2, ABCB6, MIR200C, LSM2, SNORD25, GIGYF1, PKN1, IFRD2, PRC1-AS1, SCAF1, SNORD26, PAFAH1B3, SNORD27, FLNC, RPS15, WDR97, MIR210, PA2G4,
CRIP1, CD68, MIR210HG, SLC61A1, SNORD28, CDC25B, CENPB, MIR6834, MIR141, MSL1, HINFP, SPC24, SNORD30, JTB, RPL10, FLNC-AS1, GBA1, SNORD22, CSNK2B, SHARPIN, ATP6V1F, MYL11, FTL, NME4, SNORD52,
WDR46, PYCR3, MIR181C, SNORA67, FOXO3, PFDN6, ZNF888, MIR6807, SSNA1, PCGF2, RNU2-62P, MALAT1, MIR4673, MIR181D, ANAPC2, IRF2BP2, KAT8, PPM1N, GET3, ALDOA, LINC01786, GPSM3, UAP1L1, SNORD10, FGFRL1,
MIR4734, IRF2BPL, TBC1D10B, CFL1, MIR6808, PIGO, PTK6, MIR1909, KMT5C, OXLD1, RNU6-927P, DAXX, ACADVL, CDKN2D, CENPU, RN7SL836P, SNORA48, GPANK1, FERMT3, NHLRC4, PIGQ, BIRC5, RENBP, POLD4, H4C8,
CCDC137, NAT14, FIZ1, CLDN7, CDK5, MIR612, RASIP1, MIR4647, LINC01730, UBE2T, LTC4S, HES5, ZNF692, MIR6786, PHF1, HOOK2, MAP3K11, LINC01311, MIR4761, UBE2J2, PPP4C, POLR3K, C19orf25, TOR4A, PHRF1,
VMA22, BICDL2, KRI1, SLC4A2, FANCA, FANCG, PCNX3, NPDC1, IMP4, EIF4A1, AGRN, TGFBR3L, RRAS, SAMD11, SACK1E, MIR6873, SMIM29, TRIR, STOML2, SKIDA1, MLLT10, HES7, PRSS53, SPIRE2, WDR74,
RNU2-2, MIR301B, CYB561D2, FAM111A-DT, SNRNP25, SHISA7, FAM111A, MIR130B, PPDPF, SOX15, EML2, FAM53C, ZNF672, CIAO3, JSRP1, OAZ1, MYC, ZNF524, FBRS, CUTA, NRARP, RN7SL22P, SLC25A1, DCTPP1, RHOG,
ADM5, MCL1, INAFM1, NPRL2, RN7SKP175, TRIM28, MINCR, HSD17B1, MYBL2, MPV17L2, DHPS, ZNF205, MDC1-AS1, MED29, MIR328, DECR2, RUSC1, SLC35B2, PAF1, MATCAP1, SYNGAP1, RN7SL525P, POLN, HAUS3, GNB3,
CDC25C, LMNB2, BTBD2, ATG9A, ANKZF1, RPS6KB2, CASC11, SNAPC2, HCFC1-AS1, E2F2, LRRC23, ZC3H3, E2F1, WDR83OS, SCARNA12, PRR35, HCFC1, ZFPM1, DDIT4-AS1, C1QTNF5, ZNF696, TMEM187, ARVCF, PCOLCE-AS1, UHRF1,
TANGO2, GANAB, IFI30, PSMB3, SERTAD1, MUS81, ARRDC5, SIN3A, SPAG1, GPR19, PANK4, CXXC5-AS1, CDC37, EML2-AS1, PDE4A, DDIT4, WDR83, ZG16, HEXIM2, MAN2B1, ARL5B, NSUN6, PCOLCE, ANKMY1, EXOC3L1,
RNF26, PPT2-EGFL8, H2AC21, BOLA1, SIT1, MRPL12, MIR5189, MYPOP, TLCD3B, ASF1B, EMD, PLCD3, SPATA2L, SPEF1, GIPC3, RNPEPL1, SYNGR2, TAF5, PLP2, HNRNPA1, SLC26A1, CBX5, H2AC20, MNT, PRKACA,
PPT2, E2F4, ANP32E, PPP1R12B, PLPPR2, SOX12, H2BC21, NFE2, RPS16, ELMO3, COPZ1, NANOS2, TRIP10, KMT2B, RACK1, SSC5D, CA9, CFD, PPP1R35, GZMM, SHMT2, JUN-DT, GPR108, PRRT1, PDE6G,
SUPT5H, RTEL1, GNB2, JUN, STMN3, PPP1R13L, EHD1, BAX, NAA10, MYL6B, POLR1G, SART3, MAN1B1-DT, RNU2-17P, CSNK1D, ARHGAP4, MFRP, MAN1B1, FADS2, ACBD4, ZNF646, TMEM258, PTPN18, RTEL1-TNFRSF6B, ZNF668,
MOSPD3, ATP8B3, COX6B2, REEP6, PCSK4, MAN2A2, SDF2L1, MIR330, FEN1, MRPL24, MIR611, LY6G5B, MIR192, MIR194-2, MIR4800, RUSC1-AS1, MCOLN1, RHBDF1, NASP, ISCU, SLC12A9-AS1, MIR6791, CCNF, IL40, MIR194-2HG,
ATP6AP1, ASIC3, POP7, CTDSP1, SOCS3, TRIM47, DSCC1, MICOS13, IQCN, CENPM, HES1, PGP, FLOT1, MZF1, MPG, ID2-AS1, MAPK12, CXXC5, NCAPH2, IER3-AS1, CDCA2, MIR6750, DBN1, VARS1, HSD11B1L,
MRPL34, DVL1, VPS9D1-AS1, MAPKAPK3, RNF126, SFXN3, HROB, CCDC88B, MPND, CDC20, LMF2, BRD9, THBS3, CCDC57, PDZD7, NOLC1, MTX1, KCTD9, CISH, FBXO5, C1QL4, STAP2, TRIP13, PRTN3, PPRC1,
CASKIN1, BRICD5, PRICKLE3, TSEN34, SLC39A4, MBOAT7, CDC34, MIR26B, SUV39H1, MIR4690, VGF, SKI, PRCC, CDK4, CLIC1, PHB2, PIK3R2, MSH5, TNPO2, MSH5-SAPCD1, MIR7155, MIR6749, MARCHF9, COXFA4L2, EMG1,
LAMTOR4, PPIL2, SIPA1, CPT1C, SCO2, IZUMO1, NR4A2, INTS5, IRF2BP1, LSM4, E4F1, HNRNPF, PDLIM7, RAB3A, MAPK11, LYL1, ALOXE3, ZCWPW1, ID2, ARHGEF39, NFATC2IP, HFE, MEPCE, ZFP36L2, TMEM150B,
ZNF653, IER3, LRRC25, WBP1, COX8A, E2F3, RTN2, FLNA, ZBTB45, NOL3, GTF3C2, TBX6, ITGA7, BLOC1S1, MIR1238, RNU7-140P, DUS3L, ZBTB7A, FIBCD1, RNU6-866P, TMEM190, JUP, CATSPERG, PIM3, INO80B-WBP1,
INO80B, GDI1, UBE2S, ATG4D, TPD52L2, ELANE, MIR4653, KDELR1, GARIN5B, RDH5, PTCH1, NECAB3, SRMS, PNPLA6, LINC01126, STX5, MOGS, ANXA2R, CTXN1, GLI4, DNAJC22, MIR1908, GP1BA, SOX18, SEMA4C,
TCEA2, EFNB3, MIR6794, RRM2, ATG2A, AHNAK, CCDC188, HYOU1, OPLAH, MLST8, CRIP2, SERBP1, EIF5A, SEMA6B, ISG20L2, MSRB1, ZNF526, MIR6821, MIR92B, MDK, LINC01431, IL11, MIR1181, RNU6-615P, FBXW9,
RPL13A, MRPL51, RAB40C, MIR4664, CD72, NRSN2-AS1, YBX2, NXT1, SACK1H, DEDD2, METTL25B, CYP27B1, EMC3, HDAC10, GATA2-AS1, NRSN2, SCRT1, IQANK1, PPP2R5B, GFUS, FNDC11, IDUA, DGKQ, LENG9, SLC2A4,
TROAP, EEF1AKMT3, NCAPD2, PRR7-AS1, BRD8, SAMD1, MIR6734, GUK1, STIM1, ATG9B, NQO2, LINC01011, GCHFR, NFKBIE, H2AZ1, THAP11, LMNB1, ZBTB3, WEE1, PRR7, GATA2, TXNRD2, KIF20A, PRKCZ-AS1, SPACA4,
VCP, H2BC5, TMEM238, PRX, LMNB1-DT, LAMTOR1, DUSP28, MRPL53, DGAT1, P3H4, AP1S1, HNRNPL, FGF22, GPS2, METTL1, FKBP10, LSMEM2, GRIN2D, HSPB1, COMT, MIR6872, MUC1, TTC31, AP5S1, RARG,
WBP2, RFWD3, ASPSCR1, MIR6800, ZNF358, ZNF276, SEMA3B-AS1, SEMA3B, SNORD3J, TMEM145, AXIN1, STK16, RPL28, GLB1L, ABHD16B, DNAJC9-AS1, CCDC142, MIR4688, CENPA, SLC35F6, SERTAD3, NFKBID, SNX33, SENP3-EIF4A1, YIF1A,
CPSF1, LAGE3, MAGIX, HCST, NR2F6, VPS9D1, CD63, TPGS1, PRSS8, IMP3, UBALD2, POLR2G, TSEN54, EFNA1, MIR4687, TUBB3, SNORD32A, GZF1, CASKIN2, SNRPA, SLC29A1, TMC4, ELOVL1, GATD1, SNORD41,
H4C3, H2BC4, FSTL3, PHPT1, CDHR2, H2AC6, DNAJC9, RAB13, ATP6V0C, ODAD1, SH3BGRL3, MRGBP, LRCH4, KIF11, DTYMK, ING1, RNU6-131P, GSC2, CDKN2C, MIR4321, NUDT1, FUT7, MRM2, TYMP, SNIP1,
UBL4A, TMEM210, LINC01970, SLC25A10, CATSPERQ, NUTF2, SLC52A2, DNAJB14, CARS2, NRM, TTC9C, TULP3, FOXM1, ID3, C22orf39, PPP1R27, HIRA, RNU6-45P, SENP3, DLEU1, MXD4, C11orf98, CSKMT, LLGL2, MIR6742,
TMEM151A, MYL6, RPS6KB2-AS1, NXPH4, SNORA57, ABCB8, BCR, PEAK3, SNORD33, RN7SL549P, ANKRD39, ING5, RPS29, ACTMAP, OST4, UBALD1, EMP3, FAF1, ANKRD23, CNIH2, HNRNPUL2-BSCL2, MGRN1, MIR4658, QTRT1, HNRNPUL2,
WDR81, JOSD1, AMH, MAFK, HSF4, SNORD34, SLC67A1, DIPK1B, LRR1, PITPNM1, MIR4505, MIR22HG, ATXN7L3, TRAF7, CTCF, FBXO24, CNOT8, RMDN3, FAM50A, MCRIP1, LRRC26, SNORD35A, STIP1, SNHG19, ARHGAP33,
GRK2, ASB16-AS1, C19orf67, SUMO2
